Organism: Homo sapiens
Source: ChEA3, GTEx co-expression library
Content: the 300 genes whose expression follows the factor's most closely across GTEx samples

Co-expressed genes (300):
PDGFRB, EBF1, EPS8, SHOX2, SLIT3, KIRREL1, TEX41, OLFML2B, PCDH18, ACVR1, CD276, MXRA8, LINC02202, TBX18, FSTL1, NRP1, FKBP9, PCOLCE, LAMC1-AS1, SNTB2, HOXC6, CYBRD1, LAMC1, FBN1, LINC01142,
EEA1, ELK3, SP3, VGLL3, VASN, MAP7D3, CHSY3, CRIM1, MMP14, ADGRA2, MAML2, GPX8, ISLR, CALHM2, LRP1, RBMS3, HOXC-AS2, LHFPL6, BICC1, PTGFR, MYOF, LEPROT, AXL, EHD2, FGF7,
MFAP2, EXT2, HYCC1, EVC2, CYTH3, ABI3BP, LATS2, POGLUT3, KLHL20, EBF3, FBXL3, SNX9, STAG1, TIMP2, CAVIN1, GGT5, FKBP7, CHST14, ADAMTS5, ARHGAP29, PRR16, FAT4, TRAM2, HOXC5, ECM2,
INPP4B, HOXC4, UTRN, PALM2AKAP2, SNED1, FBLN2, SAV1, CDC27, CCDC80, LIMA1, PEAR1, FAM87B, CRTAP, TCF12, NT5E, TGFBR2, CAV1, DTWD1, HTR7P1, CTSK, ACKR4, AMOTL2, ANXA5, DSE, SVEP1,
ADAMTS2, CFAP97, CXCL12, LINC01426, YAP1, SOCS5, COL5A2, TPM4, RASAL2, OLFML1, PXDN, NOTCH3, PTPRG, LINC01265, UGGT2, HOXC8, IFT52, DAB2, CDC73, IL6ST, HTR1F, ITPRIPL2, SBF2, TWIST1, FNDC3B,
MEOX2, ANGPT1, CSF1, REV3L, GLT8D2, RCN1, GNG12, APBB2, COL6A2, CTHRC1, CALHM5, LINC01960, PLXND1, PLSCR4, RECK, PRKAA1, OSMR, PLPP3, ADAMTS12, GORAB, SCAF8, SNX7, TCF7L1, SMAD5, SYDE1,
POGLUT2, PARD3B, HOXC-AS3, OLFML3, KCTD10, CLMAT3, RBMS1, MSC-AS1, DNAJC13, TTC28, SWAP70, CAV2, GINM1, COPZ2, EDA2R, PRRX2, SETMAR, ACBD3, SMARCE1, GABPA, FAP, TMEM43, ACKR3, EVA1B, TSPAN4,
CALU, FKBP10, SNX18, ZZZ3, UBA2, RBM43, PLAC9, NCK1, NAALADL2, GPR176, LINC00840, HOTAIR, TMX3, PRXL2C, EDNRA, GPC6, MMP2, ATP11C, COL6A3, SLC25A32, RAP1B, SNAI2, PCDHGB4, PIBF1, LINC02104,
RASAL2-AS1, EFEMP2, TNPO1, ITGB5, CD99, VEGFC, LOX, YY2, HOXC9, CCN5, CD109, ZFHX3, TMEM267, NID2, REM1, STS, ROCK1, DCN, CHD9, ALKBH8, RECQL, ITGB1, SEC11A, ESD, VIM,
SCARF2, PCYOX1, SRPX, LAMA4, CRK, SETD7, TWIST2, GAS6-DT, DSEL, ANTXR1, NOTCH2, TMEM119, ZBTB8A, WDFY1, RASSF9, SHC1, RSU1, KIF7, ZNF501, HOXC11, FOXL1, ADM, CD248, CWC22, PLS3,
WARS2, SERPINF1, LINC01117, CYB5R3, NR3C1, SPRED2, HSPG2, ARID5B, ZNF322, PDGFRL, EFEMP1, PRSS23, ASPH, ASAP1, ZNF618, PRKD1, ABL2, LINC01376, SEPTIN11, PTPRM, ANGPTL2, GSC, ZNF148, C1QTNF5, MBNL1,
GNB4, PML, SPART-AS1, ARNT, TWSG1, HOXA10-AS, NBEAL1, PTCHD4, CPED1, SIM1, GOPC, ROR1, COL1A2, AIDA, ZNF354C, CLIC4, TSSC2, WASHC4, NR2F2-AS1, LETR1, EBF2, HLX-AS1, SRFBP1, ARL13B, POLK

Transcription factor: PRRX1 (paired related homeobox 1)
